# extrinsic component of postsynaptic early endosome membrane

Organism: Homo sapiens
Source: SynGO

Annotated genes (1):
- GRIPAP1 (GRIP1 associated protein 1): PMID 20098723 (cultneuron, em, confocal, generic, antibody)

GO term: GO:0098998
